Organism: Homo sapiens
Source: Harmonizome
SNP-phenotype associations curated by ClinVar users from various sources

ARSB (Mucopolysaccharidosis type VI)
MCOLN1 (Ganglioside sialidase deficiency)
SEPSECS (Pontocerebellar hypoplasia type 2D; NT MGI. (Human Disease Ontology, DOID_0060270))
ENO3 (Glycogen storage disease type 13)
FGF23, GALNT3 (Tumoral calcinosis, familial, hyperphosphatemic)
GRIN1 (Mental retardation, autosomal dominant 8)
ARHGEF9 (Early infantile epileptic encephalopathy 8)
LYRM7 (MITOCHONDRIAL COMPLEX III DEFICIENCY, NUCLEAR TYPE 8)
HYDIN (Ciliary dyskinesia, primary, 5)
UMPS (Orotic aciduria; A pyrimidine metabolic disorder that is characterized by an excessive secretion of orotic acid in urine. (Human Disease Ontology, DOID_0050833))
HEXB (Sandhoff disease, chronic)
WDR81 (Cerebellar ataxia, mental retardation, and dysequilibrium syndrome 2)
SNIP1 (Psychomotor retardation, epilepsy, and craniofacial dysmorphism)
NPC2 (Niemann-Pick disease type C2)
GRIN2B (Mental retardation, autosomal dominant 6)
FLCN (Multiple fibrofolliculomas)
DGUOK (Mitochondrial DNA-depletion syndrome 3, hepatocerebral)
C6 (Complement component 6 deficiency; NT MGI. (Human Disease Ontology, DOID_0060299))
GNS (Mucopolysaccharidosis, MPS-III-D)
POMGNT1 (Muscle eye brain disease)
MSH2, MSH6 (Lynch syndrome I)
HLCS (Holocarboxylase synthetase deficiency; A multiple carboxylase deficiency that involves a deficiency in holocarboxylase synthetase. (Human Disease Ontology, DOID_859))
HINT1 (Gamstorp-Wohlfart syndrome)
ATP2C1 (Familial benign pemphigus)
GCH1 (Dystonia, dopa-responsive, with or without hyperphenylalaninemia, autosomal recessive)
DHODH (Miller syndrome; Postaxial acrofacial dysostosis (POADS) is a type of acrofacial dysostosis (see this term) characterised by mandibular and malar hypoplasia, small and cup-shaped ears, lower lid ectropion, and symmetrical postaxial limb deficiencies with absence of the fifth digital ray and ulnar hypoplasia. (Orphanet Rare Disease Ontology, Orphanet_246))
HOGA1 (Primary hyperoxaluria, type III)
PAPSS2 (Spondyloepimetaphyseal dysplasia, pakistani type; A spondyloepimetaphyseal dysplasia that is characterized by short stature, short and bowed lower limbs, mild brachydactyly, kyphoscoliosis, abnormal gait, enlarged knee joints, precocious osteoarthropathy, and normal intelligence. (Human Disease Ontology, DOID_0050812))
NAGLU (Mucopolysaccharidosis, MPS-III-B)
IGFALS (Acid-labile subunit deficiency)

Collection: ClinVar Gene-Phenotype Associations
